Organism: Canis lupus familiaris
Source: Gene Ontology annotations
Aspect: biological process
Evidence codes: IEA electronic annotation; ISS sequence or structural similarity

Genes annotated directly (1):
- PODXL (podocalyxin like): involved in, ISS

Genes annotated directly: involved in, IEA (4):
- JAG1 (jagged canonical Notch ligand 1)
- MYO1E (myosin IE)
- NOTCH2 (notch receptor 2)
- NPHS1 (NPHS1 adhesion molecule, nephrin)

GO term: podocyte development
The process whose specific outcome is the progression of a glomerular visceral epithelial cell over time, from its formation to the mature structure. A glomerular visceral epithelial cell is a specialized epithelial cell that contains 'feet' that interdigitate with the 'feet' of other glomerular epithelial cells.
Identifier: GO:0072015
Synonyms: glomerular visceral epithelial cell development
Parent terms: is a glomerular epithelial cell development; part of podocyte differentiation
